ANKZF1 (ankyrin repeat and zinc finger peptidyl tRNA hydrolase 1)
Homo sapiens, ChEA3 tissue library, endocrine glands

Content: genes co-expressed with the factor in samples of this tissue

Co-expressed genes (300):
HEMK1, PIDD1, LYPD3, KCNAB3, ATP1B4, POLM, GSDMB, GALNTL5, ZNF135, WASH2P, SSR4P1, HAX1, RPL34P31, RP11-646D13.1, RP11-209A2.1, ZNF540, RPL29P19, DNAJC7, PARP6, RP11-404O13.4, VMAC, TUBB8P9, RPL19P21, EEF1A1P34, GSTA12P,
KCTD19, MSRB1, CTD-2184D3.1, RP11-79L9.2, EP400P1, AC007679.1, APBB3, RIC3, PPIAP11, RPL35AP35, RP11-183G22.1, RPL10P3, RP1-292B18.1, RPL7P26, MRPS9, B9D1, RP11-475C16.1, SRSF8, STARP1, MTCO1P45, RP11-77I22.4, SPAG4, SLIRP-OT1, LETMD1, PPP1R27,
RP11-430L17.1, RPL4P5, S100P, AC140076.1, RP11-436J20.1, RP11-134G8.6, RP5-875O13.7, H2BC16P, DADB-127H9.10, TECRP1, HSPE1P6, ATP5MGP3, HSPD1P5, RPS2P55, RP4-575N6.2, RPL3P3, SLC25A5P3, COQ4, ABCC6P1, NOTCH4, PDE4C, RPS10P5, PRICKLE4, MTCO1P48, FAR2P3,
PLEKHG2, LHX9, RPL31P28, PHKG2, ABCC6P2, MYL6P5, RPL18AP16, PPID, RP13-585F24.1, IMPG1, PRDX2P4, FAM227B, COPS7B, AC074117.13, PLA2G4E, RP11-471B18.1, PEX11G, TRAPPC2P3, ZSCAN16, HMGN1P35, GAPDHP19, FKBP1C, DAMA-236L13.20, RP11-353H3.1, SRSF5,
PRSS3P3, RP11-569A2.2, RP11-536C10.1, RP11-107F6.4, EI24P2, CTD-2200P10.1, RPL23AP41, RSRP1, CHCHD2P8, SMARCE1P6, RP11-178D12.2, IGHV7-81, ATP6V1E1P1, RP11-543E8.2, IRF3, ALG1L15P, PRR19, CFAP74, RPS26P13, UGT1A1, BCAS1, PHB1P4, RPL5P24, RPS15AP17, GSTA7P,
RPS23P9, FTLP17, ARF4P1, HMGN2P36, CHCHD2P7, TBCAP1, RP11-346C16.4, RP11-630I5.1, CORO2A, RP11-14K2.1, UBBP3, RP11-79E3.1, NAGK, ING2, ADAM3A, CTD-2194F4.2, ZNF18, RP11-255B23.1, PCDHGA5, CHCHD2P2, STRADBP1, ACTG1P17, CTD-2267D19.4, HMGN1P3, IP6K2,
CACNA2D2, GOT2P3, ATP5MC2P1, NPM1P4, FDPSP3, RPL17P33, PGAM4, RP11-84O12.2, AC007386.3, AC016734.2, RP11-373E16.1, FOXP3, CTB-162E12.1, RPL5P3, MUC5AC, RP11-24B13.2, HNRNPA1P69, RPL31P50, RP11-137N23.1, RP1-199J3.5, ATP5MC2P4, RPL23AP58, SCARF1, SMARCE1P1, RP11-603K19.1,
PPIAP2, RP11-24H1.1, TRIM39, RP11-1109M24.14, MYB, HNRNPKP2, PRR13P2, FDPSP5, CSTA, RP11-736N17.11, COMMD3, BCRP1, NHP2P1, AGMO, RPL36AP51, MTX1LP, ELOBP2, RP3-370M22.8, S100A11P2, SERINC4, PGAM1P2, RP11-369G6.2, RPL29P28, RPS18P13, NUDT7,
HYPK, GAPDHP23, RP13-383K5.4, LZTS2, ZNF724, AC010132.11, RPL18P13, AC104532.2, C4BPA, RP11-69M1.3, C2CD4B, DLX6, NUCLEOLINP1, RP11-522B15.6, RP11-247I13.3, PIERCE1, SNRPD2P1, PNISR, PGPEP1L, RHEBP1, RP11-771F20.1, RP11-415K20.1, LRRC37A13P, RP11-280O24.3, NSUN3,
WDR73, NTHL1, ANAPC7, RP11-81A1.3, RP11-449L13.2, RP11-327P2.7, AC009413.2, DDX50P1, PDZD7, AC005740.3, DUSP26, PLPPR4, RPS7P11, KCNC2, NPHS2, DENND3, TJAP1, RP11-621K7.1, WDR83, RPL12P7, C16orf86, RP11-465I4.3, NDUFA8, PDE6B, NPM3,
C1orf146, RPL21P39, PSPH, ATP8B5P, AC021016.7, TUFMP1, TUBB4BP3, FRY, AC005077.7, ZNF7, CMBL, EEF1A1P1, GGTA1P, NBEAP1, LMBR1L, NCF4, MT1A, EIF4BP2, ISLR2, RPSAP61, AC003080.4, TGM3, ATAD3B, RPL12P26, PARP11,
PDSS2, KB-1683C8.1, TENT4B, MTX1, AC010733.5, NME6, CTD-2501B8.5, MIX23P3, CYP4F22, ACTR10, RPL4P1, GAPDHP61, AC009948.7, EEF1A1P30, CDK20, ACOXL, RP11-510I6.2, RPL5P29, CAMK1G, ADGRG4, RP11-133N21.7, RP11-766H1.1, CTD-2301A4.1, RP11-296P7.4, RP11-560G2.2
